mmu-miR-7646-3p
Mus musculus, DIANA-TarBase v9

Targets supported by HITS-CLIP (1):
- Capza2 (capping actin protein of muscle Z-line subunit alpha 2)
